Organism: Rattus norvegicus
Source: Gene Ontology annotations
Aspect: biological process
Evidence codes: IBA biological aspect of ancestor; IEA electronic annotation; ISO sequence orthology

Genes annotated directly (5):
- Isg15 (ISG15 ubiquitin-like modifier): acts upstream of or within, ISO | involved in, IBA; IEA; ISO
- Uba7 (ubiquitin-like modifier activating enzyme 7): acts upstream of or within, ISO | involved in, IEA; ISO
- Ube2e1 (ubiquitin-conjugating enzyme E2E 1): involved in, ISO
- Ube2e2 (ubiquitin-conjugating enzyme E2E 2): involved in, ISO
- Ube2l6 (ubiquitin-conjugating enzyme E2L 6): acts upstream of or within, ISO | involved in, IBA; IEA; ISO

GO term: ISG15-protein conjugation
The covalent addition to a protein of ISG15, a ubiquitin-like protein.
Identifier: GO:0032020
Parent terms: is a protein modification by small protein conjugation
